Organism: Homo sapiens
Source: TFLink, small- and large-scale evidence

Targets (946):
PPOX, TFPT, U2AF2, IKBIP, FAM187A, CENATAC, TRIM59, CNBD2, NEURL4, UVSSA, SH2B1, GATAD2A, HAPSTR1, BMAL2, IARS2, PTBP3, TMEM54, MIA2, ZNF444, NANOS3, DEPDC1B, PLEKHA6, SOD2, BET1, EIF2B1,
NOSIP, HAUS3, BAG6, TUFT1, TMEM232, HNRNPH3, MRPS9, RSBN1L, MECOM, NUDCD1, TXNDC12, CAP1, GTPBP8, NDFIP2, HSP90AA1, HMGB1, APP, CDCA2, MOB4, H2AX, ATP1A3, CDNF, UQCRC1, APBB3, P3H1,
BMP6, KIFBP, NADK2, TMEM186, RPS12, FAM228B, AGO3, SFR1, PRDM1, RASA1, ATG3, SNX10, SPESP1, DPYD, NDUFB10, KNL1, UBE3C, LRRC26, ARFIP1, DELE1, PGBD2, BLOC1S3, CHEK1, SLC35D1, UPP1,
ELP2, SPAG16, HECTD4, RRP15, KHDC4, HEXIM2, PLK2, TAF10, SLC35F6, PPP1R16B, DXO, GGA3, MYG1, ACP2, KANSL3, CEP164, CNTD1, PRORP, BTAF1, EHD1, EEF1A1, ZNF786, ARSJ, ITGB8, RAD18,
C19orf47, GNRH2, MAML3, SPAG1, STAM2, HEXA, FBRSL1, RAG1, ADAP1, SIN3A, CEP95, PKN2, CYFIP1, PISD, C15orf61, CCT4, ARHGAP39, TPM1, MRTO4, TOX2, PTPN6, RETREG3, CMSS1, KRTCAP3, PSMA5,
BCL2L2, PMPCB, FBXO41, ESPL1, TAX1BP3, ANTXR2, INTS2, RSRP1, TAF13, CISD3, LIPG, MOB2, MAGI2, WRAP53, TOMM20, EFTUD2, PPM1K, SUMF2, POLN, NXF1, LTAP1, DYNC1I2, CDC123, BLTP1, ZFAND2A,
TMEM116, ATG16L2, LTO1, DNAAF19, RPL5, NEBL, ITSN1, SNX5, FAAP24, SEPTIN2, TRIM25, MICU2, POMGNT1, COG5, PSMB9, SEC23IP, FAM151B, PHF14, PRPF31, RHOA, TMEM161B, ABCC8, LARP1, NDST2, PSMA3,
WASHC5, IK, NPM2, FAF2, TMOD3, PLCD1, WHR1, FBXW4, MISFA, MRPS16, NAPA, RGMB, CRIPT, PLD3, RAB40C, RCE1, FAM222B, VARS2, BORCS8, ARL6IP1, SQSTM1, ZNF292, SUPT16H, ESYT1, RHOC,
YBEY, MKNK1, TMEM11, BRD2, WDR20, GRIN2A, IFTAP, GEMIN2, B9D2, HGS, OXSR1, NARF, SLC3A2, ROPN1L, C2orf42, FBXL13, CUL5, DHX8, MEST, SLC4A8, SNRPA, DENND2D, SLC25A36, RPS6KB1, PPP4R3B,
MTPAP, RFX2, PCGF1, FEZ2, TULP3, CREBRF, USP11, RAB14, TIMELESS, CHCHD3, PRIM1, SDHD, DTNB, LRTM3, SEL1L2, GCDH, DDX50, SLC16A13, PSMC2, TBCK, CLCN3, DNAJC2, SLC39A13, CSNK1G1, EIF2D,
RUSC1, SPICE1, CDK4, SNX15, ERV3-1, BTBD8, TRAPPC13, SYNGR4, CHD1, PMM2, STXBP4, ABHD10, NHLRC3, TFB2M, RNF19A, CEP170B, MRPS12, WRAP73, PGD, TICAM2, COPB2, MRPS7, EVI5, TCIRG1, SCLT1,
RANBP3, GMIP, AMACR, ATF2, RPSA, EME1, ZNF397, DBNL, NDUFAF6, CFAP96, GDF9, HENMT1, NOX5, ZFP41, HNRNPUL1, TXNDC15, COQ5, MDGA1, RNF40, STOML2, C1orf50, XPOT, PECR, MTERF1, WDFY2,
YWHAQ, ESYT2, UCKL1, AXIN1, CCDC183, PPAN, EPHB4, TNRC6C, DYNLL1, CNOT3, TTC12, HSPA14, TNR, TMEM250, MET, UBE2L6, UIMC1, CTDSPL2, ASL, HSDL2, LRRC23, RNF31, FLII, ERGIC1, MIMS1,
EIF4A1, PGBD3, PCDH1, TAF9, COG8, LETM1, DTX4, ZNF425, SAR1B, RPS3, NSMCE2, CLIC3, PAAT, SYMPK, PSMA2, GORASP2, ATXN2L, PCSK5, MGME1, CDCA7L, CENPA, USP45, MVB12A, HNRNPA0, JADE1,
CCDC9, PIPOX, PSTK, SEPTIN7, SLC44A2, ANAPC15, ASCC3, PHF12, GTF2H3, ALKBH2, HSD17B2, UBAP2L, METTL16, HSD17B6, WTAP, BRIX1, GCHFR, E4F1, IFT172, XRRA1, CAV2, MPV17, CLDN16, SF3B6, NAA15,
YJU2B, IMPDH2, CACNA2D1, DUS4L, MYC, CFAP119, SHLD3, REXO2, MTG1, CIPC, TMCC3, FIGNL1, VPS8, PHF3, TRIM37, TBC1D17, TTC19, ATN1, RNASEH1, IGF2BP3, SNRPE, REX1BD, ZBTB17, EFNA4, ZC3H14,
SERP1, ZNF414, ING5, CENPM, ANXA2R, GPRC5C, CNPPD1, ZC3HAV1, MST1, CAMTA2, CRYM, MVK, EIF2A, ELOF1, PPP1R12A, ARHGEF10, PYGB, CCDC91, TRNAU1AP, TMEM169, SPCS2, HILPDA, CREBZF, KANK1, PRR12,
PIM1, GDAP1, ZNF843, BDP1, RPAIN, EMC6, GAK, NR2F6, GARS1, CCT3, ST6GALNAC2, ZSWIM7, YAP1, UNC50, MRPS18C, SDHAF4, RAPGEF3, POLR3A, SMCR8, TCTA, KCTD9, ARID4B, NAGK, PRR14L, OAS3,
PARP10, METTL6, RTKN2, PGAM5, RANGAP1, TMCO6, CLDN6, GPATCH8, ATP6V0E2, RPL24, RAB3A, ZBED5, AKTIP, IQCB1, SYN2, CNOT8, EIF4A2, IDH1, INKA2, CDC14A, PKNOX1, CHD2, SRGAP3, POU2F1, SPRY1,
SEH1L, DNAI1, MRPL32, SUPT3H, CCN1, CTPS1, MALSU1, EXOC7, TUBA1B, ARRDC4, PPA1, RNF123, ZNF639, MED18, MRPL27, SEMA6A, FBRS, ARMC2, C2, PCYT1A, DDX54, PNISR, ALDH2, NEK10, EMC4,
NRBF2, STARD7, PROSER3, PPP1R37, G3BP1, ZNF117, KLC2, HAL, NDUFC1, NUP214, SKA3, LOXL2, EXOSC3, NR1H3, CCDC28A, MCMBP, MTA2, ATP2B4, ERCC6, PROSER1, EML6, RAD1, ARL6IP6, SSBP2, MDP1,
MAST1, EHBP1, CCDC125, ZNHIT2, FLAD1, ANAPC16, HPSE, AK6, SAP30L, TGDS, SARS2, CRYZL1, MYCN, NDUFA2, SRGAP1, VPS33A, UBE2M, DBP, PPP2R2D, FGFR1OP2, ZNF446, CXXC1, TANK, KANSL1, SEMA4B,
ANKRD54, TIGD4, RHPN2, NUB1, MPC2, FAM220A, SDR39U1, JAK2, TRAV8-7, HDLBP, FEM1A, ZBTB26, AFTPH, UBE2Q1, ZNF232, SPRTN, MGAT1, CLSTN1, LBHD1, TMEM256-PLSCR3, TERT, RNMT, AVPI1, SUCO, CTDP1,
TP53, UQCRQ, GET1, TTC14, ZBTB3, TAAR2, DNAJC28, TBK1, CRIPAK, ASNS, RUSC2, ORC5, TOR1AIP1, CIAO2B, SUN1, APAF1, ERCC4, NBPF1, HDIP1, SLC35E3, SMARCA2, HNRNPK, NPRL2, LMO7, VRK2,
GHR, ZNF346, SNAI1, DENND6A, ATG5, ARB2A, ATF4, TSLIG3C, NIP7, TEFM, APH1A, TTLL4, FAXDC2, TTYH1, CCDC82, SAP30BP, EGLN1, STAMBP, NFYB, SLC35A5, PFKL, SLC25A51, CMTR2, SERF2, ZNF584,
MTMR12, COQ10B, CEP89, POLH, SKIDA1, POLG2, CNOT4, CPAP, MRPS27, PPP2R3C, TMEM121B, RETREG2, ZBTB4, SELENOK, DIABLO, SNAPC5, HINFP, ZNF627, PLEC, ARMC10, HSD17B4, OXTR, MYOM2, SP4, NIF3L1,
UBE2T, PIDD1, GSAP, CANX, DCP1B, CLN5, NUP88, DTWD1, FZD1, TMED7, JRKL, RAD17, PDCD6IP, PARP3, SSBP1, SPC24, CDC42SE1, CD44, PIK3R2, POLR2A, CDKN1A, TCEA2, C2CD5, MAP3K10, HAP1,
SSPOP, AGAP3, CNNM3, PSMA4, NINL, UFSP2, ENY2, FBXO2, DDX18, PLD6, CDKN2A, NFRKB, EIF4H, DYNC2I1, NSMCE3, RRS1, DCAF6, SLC12A9, SLC35A4, AARSD1, PTK2B, HLCS, PPIL3, CREM, MAP2K3,
RGL2, FGD4, PMAIP1, SEM1, TRIM23, MPHOSPH8, SIX5, UQCC6, PIK3IP1, LARS1, MAP1A, TIA1, EMC1, SAP30, ADGRF3, TUBG1, MARCHF3, EXOC8, B3GAT3, BTF3L4, DNAJC21, INTS13, HELQ, FITM2, EAF2,
CCDC137, EPN1, RASL11B, PRMT5, SPTY2D1, NRXN3, TAS2R14, RBM34, RTF2, SEC24A, NAA30, CIDEA, MAPK8IP2, FAM219A, CRNKL1, UBE2W, TOP3A, HSPB6, LEKR1, DDOST, RPS13, LRP6, DNAJC24, HYCC2, PARK7,
MDM2, TOB1, SCAND1, B3GALT6, SLC39A6, SMTN, ZNF616, MCM3AP, POC5, GNAI2, AIMP1, RTN4, HAX1, SAE1, CCDC146, UCK1, THBS3, CCHCR1, HOMER1, RNF111, KPNA2, AKT1S1, RTCA, SLC12A7, MRPL33,
OXLD1, MNS1, SLC7A6OS, NDUFB3, NBEAL1, WNT10A, CES2, RCBTB2, HRCT1, GGPS1, GPN2, TSPAN31, CYB5B, OPTN, GPATCH2L, MACROD2, ACOT8, ASCC1, PRH1, COA1, NOL10, TIMM50, TRAPPC9, FAIM, SHFL,
PPP2R5B, SERPINB5, TUFM, RLF, FOXA3, USP9X, MAPKAPK5, COA5, PIP4K2A, CASP6, CERS5, SRRM2, WDR12, OTULIN, UEVLD, ZSWIM3, TSACC, CRKL, RPLP2, NDRG1, IPO7, CUEDC1, NAT10, RAB35, SPRYD7,
DTYMK, PIMREG, LPXN, CNIH3, ITGB4, PRR4, SELENOI, NUDT5, PRPF40A, DMC1, PPAT, XRCC5, RPA2, ETF1, EXD2, PABPN1, AKT1, CCDC28A-AS1, PACSIN3, UNG, LETM2, C10orf120, ROMO1, FLT4, POLI,
CYB561D2, CNST, MRPL57, METTL17, HEXIM1, WDR90, CDCA8, RECQL5, TP53BP1, PDCD6, ARL4A, TRAPPC6A, TOP6BL, DDX5, MDFI, RHEBL1, RRP9, EPOR, CA5B, FLVCR2, TP53I3, PON3, LZTR1, DEPDC4, GADD45A,
USPL1, MRPL45, MEAF6, SLC25A46, POP5, PSME2, DRG1, ARIH1, TCF19, OASL, USP36, CLIC4, ZC3H10, PRMT7, RNGTT, ACTMAP, FRMD5, SRSF10, VPS13A, PIGF, TUBA4A, CC2D1B, LCE3A, FAM227B, MARCHF6,
C4orf33, ADCY6, RPL26, NUDCD3, S100P, SLC25A53, RAB3IL1, C3, SLC33A2, RAPGEF6, BCKDHB, INKA1, TRPT1, TMEM14C, WDTC1, PRMT2, LLGL2, MRM1, TCAIM, ACSS2, SLC27A1, CELSR3, AKAP13, KIF11, CIC,
CCNT2, DCUN1D4, TMEM143, EIF3L, AIRIM, CFAP61, SCYL2, NUP50, MIGA2, RNASEH2C, COMMD1, MYPOP, WDR48, SEC31A, PUF60, TUBD1, TIMM8B, NOL3, CCND3, MTX1, FBXO30

Transcription factor: ID2 (inhibitor of DNA binding 2)
